Gene set: mir26a
Species: Homo sapiens
Database: Harmonizome dataset GeneRIF Biological Term Annotations
Set type: biological term
Association: gene-biological term associations from literature-supported statements describing functions of genes
Measurement: association by literature curation

Genes (40):
- MIR26A1 (microRNA 26a-1)
- WNT5A (Wnt family member 5A)
- CKS2 (CDC28 protein kinase regulatory subunit 2)
- MET (MET proto-oncogene, receptor tyrosine kinase)
- GSK3B (glycogen synthase kinase 3 beta)
- HGF (hepatocyte growth factor)
- MCL1 (MCL1 apoptosis regulator, BCL2 family member)
- IL6 (interleukin 6)
- CHEK1 (checkpoint kinase 1)
- MIR30A (microRNA 30a)
- TUT4 (terminal uridylyl transferase 4)
- FGF9 (fibroblast growth factor 9)
- HMGA1 (high mobility group AT-hook 1)
- WEE1 (WEE1 G2 checkpoint kinase)
- LIN28B (lin-28 RNA binding posttranscriptional regulator B)
- RB1 (RB transcriptional corepressor 1)
- MEN1 (menin 1)
- CCNE2 (cyclin E2)
- GDE1 (glycerophosphodiester phosphodiesterase 1)
- MIR21 (microRNA 21)
- PHB1 (prohibitin 1)
- MIR29A (microRNA 29a)
- MYC (MYC proto-oncogene, bHLH transcription factor)
- ALK (ALK receptor tyrosine kinase)
- PRKCD (protein kinase C delta)
- E2F1 (E2F transcription factor 1)
- ESR1 (estrogen receptor 1)
- NPM1 (nucleophosmin 1)
- CHD1 (chromodomain helicase DNA binding protein 1)
- HMGA2 (high mobility group AT-hook 2)
- MIR145 (microRNA 145)
- SMAD3 (SMAD family member 3)
- EZH2 (enhancer of zeste 2 polycomb repressive complex 2 subunit)
- PDHX (pyruvate dehydrogenase complex component X)
- MIR26A2 (microRNA 26a-2)
- MTDH (metadherin)
- ATM (ATM serine/threonine kinase)
- PTEN (phosphatase and tensin homolog)
- MIR26B (microRNA 26b)
- TLR9 (toll like receptor 9)
